BMS-986278
Homo sapiens, Probes & Drugs

Targets (5):
- ABCC3 (ATP binding cassette subfamily C member 3): biochemical pActivity 4.18
- SLCO1B3 (solute carrier organic anion transporter family member 1B3): biochemical pActivity 5.0
- LPAR1 (lysophosphatidic acid receptor 1): antagonist; biochemical pActivity 8.16
- SLCO1B1 (solute carrier organic anion transporter family member 1B1): biochemical pActivity 4.44
- ABCC4 (ATP binding cassette subfamily C member 4 (PEL blood group)): biochemical pActivity 4.33
